Nr0b2 (nuclear receptor subfamily 0, group B, member 2)
Rattus norvegicus, TransmiR v3, literature

Activated microRNAs (2):
- rno-mir-433: PMID 19946636
- rno-mir-127: PMID 19946636
